Organism: Candida parapsilosis CDC317
Source: Gene Ontology annotations
Aspect: biological process
Evidence codes: IEA electronic annotation

Genes annotated directly (1):
- NHX1 (bifunctional K:H/Na:H antiporter): acts upstream of or within, IEA

Further genes annotated to more specific terms (1):
PMA1

GO term: regulation of pH
Any process involved in the maintenance of an internal equilibrium of hydrogen ions, thereby modulating the internal pH, within an organism or cell.
Identifier: GO:0006885
Synonyms: hydrogen ion homeostasis
Parent terms: is a monoatomic cation homeostasis; is a biological regulation
Child terms with annotated genes: regulation of intracellular pH (1)
